sedoheptulokinase activity
Homo sapiens, Gene Ontology annotations

Catalysis of the reaction: ATP + sedoheptulose = ADP + 2 H+ + sedoheptulose 7-phosphate.

Identifier: GO:0050277
Parent terms: is a kinase activity; is a phosphotransferase activity, alcohol group as acceptor
Aspect: molecular function
Evidence codes: EXP inferred from experiment; IBA biological aspect of ancestor; IDA direct assay; IEA electronic annotation; TAS traceable author statement

Genes annotated directly (1):
- SHPK (sedoheptulokinase): enables, EXP PMID:18186520; IDA PMID:19413330; TAS; IEA; 1 more
